# protein desuccinylation

Organism: Rattus norvegicus
Source: Gene Ontology annotations
Aspect: biological process
Evidence codes: ISS sequence or structural similarity

The removal of a succinyl group (CO-CH2-CH2-CO) from a residue in a peptide or protein.

Genes annotated directly (1):
- Sirt5 (sirtuin 5): involved in, ISS

Identifier: GO:0036048
Parent terms: is a protein deacylation
Child terms with annotated genes: peptidyl-lysine desuccinylation (1)
